# combined oxidative phosphorylation deficiency 17

Organism: Homo sapiens
Source: Alliance of Genome Resources disease annotations
Evidence codes: IAGP association of genotype and phenotype; IEA electronic annotation

A combined oxidative phosphorylation deficiency characterized by onset in the first years of life of severe hypertrophic cardiomyopathy that has material basis in homozygous or compound heterozygous mutation in the ELAC2 gene on chromosome 17p12.

Associated genes (1):
- ELAC2 (elaC ribonuclease Z 2): implicated, IAGP | implicated via orthology, IEA based on RNaseZ (Dme)

Identifier: DOID:0111496
Synonyms: COMBINED OXIDATIVE PHOSPHORYLATION DEFECT TYPE 17; COXPD17
Parent terms: is a autosomal recessive disease; is a combined oxidative phosphorylation deficiency
